gonadal sheath cell
Caenorhabditis elegans, WormBase anatomy annotations

five pairs of thin gonadal sheath cells form a single layer covering the germ line component of each arm, each pair occupying a stereotyped position along the gonad proximal-distal axis.

Identifier: WBbt:0005828
Parent terms: is a smooth muscle; is a muscle of the reproductive system; is a hermaphrodite somatic gonadal cell
Child terms with annotated genes: anterior gonadal sheath cell (155); posterior gonadal sheath cell (154)

Genes expressed here (150):
- aak-2 (5'-AMP-activated protein kinase catalytic subunit alpha-2): WBPaper00031692
- aakg-5 (CBS domain-containing protein): WBPaper00044832
- aass-1 (Saccharopine dehydrogenase): WBPaper00055974 | enriched, WBPaper00065841
- abts-2 (Bicarbonate transporter-like transmembrane domain-containing protein): partial, WBPaper00025075
- acs-1 (Medium-chain acyl-CoA ligase ACSF2, mitochondrial): WBPaper00040893 | enriched, WBPaper00065841
- acs-19 (Acetyl-coenzyme A synthetase): uncertain, WBPaper00005281
- acs-4 (long-chain-fatty-acid--CoA ligase): WBPaper00065351
- alg-1 (Protein argonaute-1): WBPaper00006525; WBPaper00040823; WBPaper00040911; 1 more
- alg-2 (Protein argonaute-1): WBPaper00040911; WBPaper00065028
- amph-1 (Amphiphysin): WBPaper00035466
- ant-1.1 (ADP/ATP translocase): WBPaper00031899
- apx-1 (Anterior pharynx in excess protein 1;Delta-like protein;EGF-like domain-containing protein): partial, WBPaper00034675
- arf-1 (ADP-ribosylation factor 1-like 2): WBPaper00006525; WBPaper00024631
- arg-1 (Delta-like protein): partial, WBPaper00034675
- ari-1.1 (E3 ubiquitin-protein ligase ari-1.1): WBPaper00027075
- bar-1 (Beta-catenin/armadillo-related protein 1): WBPaper00024331
- bcat-1 (Branched-chain-amino-acid aminotransferase, cytosolic): WBPaper00006525; WBPaper00038444
- bcl-7 (BCL7-like protein): WBPaper00046304
- cacn-1 (Splicing factor Cactin): WBPaper00035978; WBPaper00049410
- casy-1 (Calsyntenin C-terminal domain-containing protein;Secreted calsyntenin-1): WBPaper00006525; WBPaper00031647; WBPaper00053832
- catp-6 (Cation-transporting ATPase 13A3;Cation-transporting P-type ATPase N-terminal domain-containing protein;putative cation-transporting ATPase catp-6): WBPaper00044313; WBPaper00053837
- catp-7 (Cation-transporting ATPase): WBPaper00053837
- cdk-11.1 (Cyclin-dependent kinase 11.1): WBPaper00054706
- cdk-11.2 (Cyclin-dependent kinase 11.2): WBPaper00054706
- ced-1 (Cell death abnormality protein 1): WBPaper00055790
- ced-5 (Dedicator of cytokinesis protein 1): WBPaper00055790
- ceh-18 (Homeobox protein ceh-18;POU domain protein): WBPaper00002021
- ceh-32 (Homeobox protein ceh-32): WBPaper00004825
- cex-1 (Calexcitin-1): WBPaper00006525; WBPaper00027104
- cle-1 (Collagen alpha-1(XVIII) chain;Endostatin domain-containing protein;Fibronectin type-III domain-containing protein): WBPaper00004615 | enriched, WBPaper00065841
- cpl-1 (Cathepsin L-like): WBPaper00045278
- daf-16 (Forkhead box protein O): WBPaper00044292
- daf-2 (Insulin-like receptor subunit beta;Protein kinase domain-containing protein;receptor protein-tyrosine kinase): WBPaper00064632
- dao-5 (Nucleolar protein dao-5): WBPaper00045135
- ddo-3 (D-aspartate oxidase 3): WBPaper00006525; WBPaper00040844 | enriched, WBPaper00065841
- dgn-1 (Dystroglycan 1): WBPaper00027321
- dhs-21 (L-xylulose reductase): WBPaper00038308 | enriched, WBPaper00065841
- div-1 (DNA polymerase alpha subunit B): WBPaper00054520
- dnj-27 (DnaJ homolog subfamily C member 10;Thioredoxin domain-containing protein): WBPaper00042360
- dyn-1 (Dynamin): WBPaper00027659
- egrh-1 (Early growth response factor homolog 1): WBPaper00037082
- ehbp-1 (EH domain-binding protein 1): WBPaper00036404
- evl-20 (ADP-ribosylation factor-like protein 2): WBPaper00005256
- famk-1 (Extracellular serine/threonine protein kinase CeFam20): WBPaper00058593
- fasn-1 (Fatty acid synthase): WBPaper00060047 | enriched, WBPaper00065841
- fkh-6 (Forkhead transcription factor fkh-6): WBPaper00055988 | partial, WBPaper00005730
- fli-1 (Protein flightless-1 homolog): WBPaper00031889
- fln-1 (Calponin-homology (CH) domain-containing protein;FiLamiN (actin binding protein) homolog): WBPaper00039984 | partial, WBPaper00037051
- glb-3 (Globin domain-containing protein): partial, WBPaper00064843
- gop-1 (Protein CLEC16A homolog): WBPaper00051130
- gsr-1 (Glutathione reductase, mitochondrial): WBPaper00049591
- hda-2 (Putative histone deacetylase 2): WBPaper00062159
- hmgr-1 (3-hydroxy-3-methylglutaryl coenzyme A reductase): WBPaper00045369
- hpk-1 (Homeodomain-interacting protein kinase 1): WBPaper00043999
- hpo-8 (Very-long-chain (3R)-3-hydroxyacyl-CoA dehydratase hpo-8): WBPaper00065351
- iglr-2 (Immunoglobulin domain and leucine-rich repeat-containing protein 2): WBPaper00049467
- ins-23 (putative insulin-like peptide alpha-type 3): WBPaper00042184
- inx-10 (Innexin;Innexin-10): WBPaper00005286 | partial, WBPaper00034741
- inx-14 (Innexin-14): WBPaper00033447; WBPaper00040155
- inx-22 (Innexin): WBPaper00033447
- inx-5 (Innexin-5): WBPaper00034741
- inx-8 (Innexin-8): WBPaper00005286; WBPaper00034741; WBPaper00045691 | enriched, WBPaper00065841
- inx-9 (Innexin): WBPaper00005286; WBPaper00034741; WBPaper00045691 | enriched, WBPaper00065841
- itr-1 (Inositol 1,4,5-trisphosphate receptor itr-1): WBPaper00003693
- K12H6.12 (C2H2-type domain-containing protein): WBPaper00029055
- kin-10 (Casein kinase II subunit beta): WBPaper00045273
- ldb-1 (LIM domain-binding protein 1;LIM interaction domain-containing protein): WBPaper00004360
- let-60 (Ras protein let-60): WBPaper00065908
- lev-11 (Levamisole resistant protein 11;Tropomyosin;Tropomyosin isoforms a/b/d/f;Tropomyosin isoforms c/e): WBPaper00013408
- lim-7 (LIM/homeobox protein lim-7): WBPaper00041419 | partial, WBPaper00003617; WBPaper00028349; WBPaper00032477
- lim-8 (PDZ domain-containing protein): WBPaper00030924
- lim-9 (LIM domain protein;LIM zinc-binding domain-containing protein;Protein espinas): WBPaper00030924
- lsm-6 (U6 snRNA-associated Sm-like protein LSm6): WBPaper00006281
- lst-4 (PX domain-containing protein;Sorting nexin lst-4): WBPaper00042428
- M60.6 (Tetraspanin family protein): WBPaper00027104
- mab-10 (NAB transcription cofactor mab-10): WBPaper00040121
- mett-10 (U6 small nuclear RNA (adenine-(43)-N(6))-methyltransferase): WBPaper00034719
- mig-38 (Abnormal cell migration protein 38): WBPaper00041230
- mtm-1 (Phosphatidylinositol-3,5-bisphosphate 3-phosphatase mtm-1): WBPaper00038317
- ncr-1 (NPC intracellular cholesterol transporter 1 homolog 1): WBPaper00024550
- ncr-2 (NPC intracellular cholesterol transporter 1 homolog 2): WBPaper00024550
- nfm-1 (FERM domain-containing protein): WBPaper00057136 | enriched, WBPaper00065841
- nmr-1 (LITAF domain-containing protein): WBPaper00026932
- nssp-84 (neuronal small secreted protein): WBPaper00031532
- odd-2 (Protein odd-skipped-related 2): uncertain, WBPaper00065912
- oig-3 (Ig-like domain-containing protein)
- orai-1 (Protein orai): WBPaper00028994
- pad-2 (GDP-fucose protein O-fucosyltransferase 2): WBPaper00024260
- paqr-1 (Adiponectin receptor protein 1;Progestin and adipoQ receptor-like protein 1): WBPaper00039827; WBPaper00060060
- paqr-2 (Adiponectin receptor protein): WBPaper00039827
- paqr-3 (Progestin and AdipoQ Receptor family): WBPaper00039827
- par-3 (PDZ domain-containing protein;Partitioning defective protein 3): WBPaper00024262
- pas-5 (Proteasome subunit alpha type-5): WBPaper00040206
- pat-10 (EF-hand domain-containing protein): WBPaper00013408
- perm-5 (PERMeable eggshell): enriched, WBPaper00065841 | partial, WBPaper00027104
- pezo-1 (Piezo-type mechanosensitive ion channel component 1): WBPaper00059759
- pfn-1 (Profilin-1): partial, WBPaper00026958
- phaf-1 (PHAF1 protein T01G9.2): WBPaper00066888
- pitr-1 (Phosphate transporter): WBPaper00049853
- plc-3 (1-phosphatidylinositol 4,5-bisphosphate phosphodiesterase gamma plc-3): WBPaper00024307 | enriched, WBPaper00065841 | partial, WBPaper00024307
- plx-2 (Plexin-2): WBPaper00006490
- pod-2 (acetyl-CoA carboxylase;biotin carboxylase): WBPaper00006525; WBPaper00060047
- ppk-1 (PIPK domain-containing protein): WBPaper00029345
- pxf-1 (Rap guanine nucleotide exchange factor;Rap guanine nucleotide exchange factor 2): partial, WBPaper00024891
- R12C12.6 (TMEM9 protein;Transmembrane protein 9): partial, WBPaper00005281
- rab-10 (Ras-related protein Rab-10): partial, WBPaper00027018
- rab-14 (Ras-related protein Rab-14): WBPaper00037661
- raga-1 (GTP-binding protein): WBPaper00036348
- rin-1 (Protein kinase domain-containing protein;Protein sprint;Rab-GAP TBC domain-containing protein;SH2 domain-containing protein;TLDc domain-containing protein;VPS9 domain-containing protein): WBPaper00043985
- rmd-1 (Regulator of microtubule dynamics protein 1): WBPaper00041419
- rnf-121 (E3 ubiquitin ligase rnf-121): WBPaper00036076
- sca-1 (Calcium-transporting ATPase): WBPaper00004979
- scav-3 (Sensory neuron membrane protein 2): WBPaper00050406
- sex-1 (Steroid hormone receptor family member cnr14): WBPaper00041419
- smf-2 (NRAMP-like transporter smf-2): WBPaper00035485
- smo-1 (Small ubiquitin-related modifier): WBPaper00006525; WBPaper00024467
- snap-29 (Soluble NSF attachment protein 29): WBPaper00038394
- snx-1 (PX domain-containing protein): WBPaper00035888
- somi-1 (Zinc finger protein somi-1): WBPaper00040280
- spc-1 (Spectrin alpha chain): WBPaper00054984
- stim-1 (Stromal interaction molecule 1): WBPaper00028479
- T10B11.6 (Transmembrane protein 53): WBPaper00006525; WBPaper00038444
- tbc-2 (PH domain-containing protein): WBPaper00034674
- tbh-1 (Tyramine beta-hydroxylase): WBPaper00006525; WBPaper00028562; WBPaper00062153 | enriched, WBPaper00065841 | partial, WBPaper00025096
- tdc-1 (Tyrosine decarboxylase): WBPaper00046333
- ten-1 (EGF-like domain-containing protein;Teneurin-1;Tox-GHH domain-containing protein): WBPaper00025239
- tomm-40 (Mitochondrial import receptor subunit TOM40 homolog): WBPaper00038075
- tra-1 (Sex-determining transformer protein 1): WBPaper00055981
- trak-1 (HAP1 N-terminal domain-containing protein): partial, WBPaper00031987
- tsp-17 (Tetraspanin-17): WBPaper00046082
- twk-1 (Potassium channel domain-containing protein): WBPaper00041364
- ubq-2 (Ubiquitin): WBPaper00002284
- unc-108 (Ras-related protein Rab-2): WBPaper00031498
- unc-120 (Serum response factor homolog): WBPaper00053557
- unc-43 (Calcium/calmodulin-dependent protein kinase II association-domain domain-containing protein;Calcium/calmodulin-dependent protein kinase type II): WBPaper00026932
- unc-44 (AO66 ankyrin;Ankyrin-2;Trans-sialidase;UNC-44;ZU5 domain-containing protein): WBPaper00050654
- unc-60 (Actin-depolymerizing factor 2): WBPaper00032057
- unc-73 (CRAL-TRIO domain-containing protein;DH domain-containing protein;Rho guanine nucleotide exchange factor 26;Triple functional domain protein): WBPaper00003027; WBPaper00026785
- unc-87 (Protein unc-87): WBPaper00046489
- utx-1 (JmjC domain-containing protein): WBPaper00041072
- vab-1 (Ephrin receptor 1): WBPaper00026932 | partial, WBPaper00005670
- vav-1 (Protein vav;Protein vav-1): partial, WBPaper00026850
- vpr-1 (Major sperm protein): WBPaper00040690
- vps-18 (Vacuolar protein sorting-associated protein 18 homolog): WBPaper00032272
- W09C5.1 (Ribosome biogenesis protein NSA2 homolog): WBPaper00006525; WBPaper00038444
- wdr-5.1 (WD repeat-containing protein wdr-5.1): WBPaper00032309
- wrt-5 (Warthog protein 5): WBPaper00003717
- xnp-1 (Transcriptional regulator ATRX homolog): WBPaper00024322
- yap-1 (Yes-associated protein homolog 1): WBPaper00041976
- zfp-2 (Zinc finger protein zfp-2): WBPaper00029258

Genes expressed here: WBPaper00006525 (80):
aat-1, adah-1, adss-1, C05D11.5, C23H4.6, C32F10.8, cdc-73, cfim-2, copd-1, cwc-15, dhhc-4, eif-6, F23F1.5, F33H2.3, F35D11.3, F37H8.5, F43B10.1, F53E10.1, F53E4.1, folt-1, frl-1, gpa-7, idh-1, idhb-1, kin-19,
let-502, lhpp-1, mai-2, mct-6, mdt-15, mfb-1, mrps-23, mstr-1, nra-4, nstp-4, nte-1, ntfc-1, ntl-2.1, octr-1, oga-1, pdhb-1, R11F4.1, R12E2.13, rab-1, rege-1, rhr-1, rpl-34, rps-29, rps-4, rpt-5,
rsp-8, rund-1, sahd-1, sams-5, sdhb-1, sec-5, sel-9, shc-1, siah-1, sir-2.2, slc-25A18.1, slc-5A12, smgl-1, snb-1, spot-1, srbc-58, srpa-68, syf-3, T10F2.2, tag-123, tceb-3, tmed-4, tps-1, twk-6, ufm-1,
vps-32.1, vps-37, W08F4.3, wdr-23, zipt-17

Genes expressed here: WBPaper00006525 | enriched, WBPaper00065841 (6):
- cav-2 (Caveolin-2)
- mlp-1 (Cysteine-rich protein 1)
- ost-1 (Kazal-like domain-containing protein;SPARC)
- pals-26 (Protein containing ALS2cr12 (ALS2CR12) signature)
- spp-10 (Saposin B-type domain-containing protein)
- sra-14 (G protein-coupled receptor)

Genes expressed here: WBPaper00032329 (8):
mir-246 mir-53 mir-71 mir-786 mir-85 mir-240 lin-4 let-7

Genes expressed here: WBPaper00065028 (4):
- nrde-3 (Nuclear RNAi defective-3 protein)
- ergo-1 (Piwi domain-containing protein;Piwi-like protein ergo-1)
- sago-1 (Piwi-like protein)
- vsra-1 (Piwi domain-containing protein)

Genes expressed here: enriched, WBPaper00065841 (182):
hrg-11.4, gbh-1, rft-2, cest-13, plag-15, F45B8.5, C14F11.4, dhs-3, sel-15, R160.3, T01D1.4, T20F7.5, C49A1.10, linc-21, let-23, dod-23, unc-132, C03H5.5, W09C3.7, F35E12.10, ttr-51, T21D12.14, Y38E10A.14, F40E10.5, W06A7.2,
pals-34, pho-14, K03B8.6, C48B4.8, Y47G6A.36, F22H10.3, F14H12.8, skpo-1, T28A11.2, ttr-45, C17G1.2, Y73F8A.26, C04G2.14, sri-40, B0513.4, T01E8.1, C39D10.7, hpo-15, lbp-6, B0403.5, C44B7.5, Y45F10B.13, aagr-2, C34F6.5, rnh-1.3,
R10E4.6, C07E3.9, efhd-1, phy-3, Y32F6A.6, D1046.4, lim-6, C31H2.14, fbxa-42, K07A1.13, ZK593.9, B0403.3, T04G9.7, C37H5.14, perm-4, lec-5, let-2, F22H10.2, ttr-5, F17E9.4, B0001.2, K02B7.3, F18G5.6, Y105C5A.25, sdz-27,
ent-2, Y66C5A.1, myo-5, C04G2.10, C10A4.6, sfxn-1.5, C41A3.2, Y4C6B.7, odc-1, eppl-1, C47D12.5, tni-4, dlc-5, pin-2, F56D6.16, F19B10.10, K11D12.13, ZC412.10, K08C7.1, mxt-1, ttr-54, F35A5.1, ZC513.7, perm-2, cup-16,
F54F7.2, try-14, C54F6.15, M01G12.14, H29C22.1, gtnt-28, pqn-48, F56D6.17, mbr-1, Y73B6BL.31, M02D8.5, aak-1, ZC449.8, mlc-7, Y32F6A.5, mup-2, hex-1, sgca-1, zipt-2.1, F43G6.4, D2007.1, nas-38, ctg-1, F56C11.5, C18D4.12,
unc-27, best-20, ZC373.2, C07A4.3, C53B7.2, Y39H10B.2, T27A1.2, F14H12.7, aat-4, ctsa-1.1, ttr-47, C08A9.11, R05D3.9, K08C7.6, W04G3.13, ina-1, swm-1, F28H1.4, Y102E9.5, B0545.4, C17H12.11, test-1, C04E7.5, ttr-41, clec-149,
Y57G11B.2, emb-9, F55D12.5, pmp-5, C44C1.1, twk-5, F21C10.7, F49E2.2, rcs-1, W04A4.2, R09H10.3, cpi-1, pvf-1, best-15, T16G12.4, cpz-1, moc-5, R11H6.4, F14H12.6, C18E9.5, F44A2.5, ZK930.2, K08H2.10, ent-7, B0393.9,
ZC302.3, fmo-4, cutl-26, gst-15, efn-3, R13A5.15, ZC247.2

Further genes annotated to more specific terms (92):
- act-3 (Actin-3)
- act-4 (Actin;Actin-4)
- aldo-2 (Fructose-bisphosphate aldolase 2)
- anc-1 (Calponin-homology (CH) domain-containing protein;KASH domain-containing protein;Nuclear anchorage protein 1)
- aqp-7 (Aquaporin-9)
- asb-2 (ATP synthase F(0) complex subunit B2, mitochondrial)
- asg-2 (putative ATP synthase subunit g 2, mitochondrial)
- atp-1 (ATP synthase subunit alpha, mitochondrial)
- atp-2 (ATP synthase subunit beta, mitochondrial)
- atp-6
- C15H9.9 (Protein sleepless)
- C27A7.5 (ANK_REP_REGION domain-containing protein;asparaginase)
- C35B1.5 (Thioredoxin domain-containing protein)
- cal-5 (EF-hand domain-containing protein)
- chdp-1 (Calponin homology domain-containing protein)
- cht-3 (Chitinase-like protein C25A8.4)
- cox-5A (Cytochrome c oxidase subunit 5A, mitochondrial)
- cox-5B (COX5B-domain-containing protein)
- cox-6B (Cytochrome oxidase c subunit VIb)
- ctc-3
- cth-2 (Putative cystathionine gamma-lyase 2)
- cyn-5 (Peptidyl-prolyl cis-trans isomerase 5)
- CYTB (cytochrome b)
- eef-1A.1 (Elongation factor 1-alpha)
- eef-1B.1 (putative elongation factor 1-beta/1-delta 1)
- eef-1G (putative elongation factor 1-gamma)
- F16C3.2 (DUF19 domain-containing protein)
- F23H11.5 (Deltamethrin resistance protein prag01 domain-containing protein)
- F29B9.11 (Cytochrome c oxidase polypeptide VIIc)
- F36A2.7 (Cytochrome c oxidase subunit 4)
- F46H5.3 (putative arginine kinase F46H5.3)
- F46H5.7 (AMPK1_CBM domain-containing protein)
- far-2 (Fatty-acid and retinol-binding protein 2)
- frm-1 (Moesin/ezrin/radixin homolog 1)
- gale-1 (UDP-glucose 4-epimerase)
- glb-12 (GLOBIN domain-containing protein)
- got-2.2 (Aspartate aminotransferase)
- hprt-1 (Hypoxanthine phosphoribosyltransferase)
- iff-2 (Eukaryotic translation initiation factor 5A-2)
- lbp-5 (Fatty acid-binding protein homolog 5)
- lea-1 (Plant Late Embryo Abundant (LEA) related)
- lin-12 (lin-12/Notch intracellular domain)
- MTCE.7
- ND4 (NADH dehydrogenase subunit 4)
- ND6 (NADH dehydrogenase subunit 6)
- ndfl-4
- ndk-1 (Nucleoside diphosphate kinase)
- nmy-2 (Myosin-11)
- pqn-22 (ZM domain-containing protein;Zasp-like motif domain-containing protein)
- pugs-6 (BPTI/Kunitz inhibitor domain-containing protein)
- R04F11.2 (ATP synthase F(0) complex subunit e, mitochondrial)
- rme-1 (Dynamin-type G domain-containing protein)
- rpl-10a (Large ribosomal subunit protein uL1)
- rpl-11.2 (Large ribosomal subunit protein uL5B)
- rpl-13 (Large ribosomal subunit protein eL13)
- rpl-14 (Large ribosomal subunit protein eL14)
- rpl-17 (Large ribosomal subunit protein uL22)
- rpl-18 (Large ribosomal subunit protein eL18)
- rpl-23 (Large ribosomal subunit protein uL14)
- rpl-27A (Large ribosomal subunit protein uL15)
- rpl-35 (Large ribosomal subunit protein uL29)
- rpl-36 (Large ribosomal subunit protein eL36)
- rpl-36A (Large ribosomal subunit protein eL42)
- rpl-38 (Large ribosomal subunit protein eL38)
- rpl-41.2 (60S ribosomal protein L41)
- rpl-6 (Large ribosomal subunit protein eL6)
- rplp-2.1 (Large ribosomal subunit protein P2)
- rps-11 (Small ribosomal subunit protein uS17)
- rps-12 (Small ribosomal subunit protein eS12)
- rps-14 (Small ribosomal subunit protein uS11)
- rps-15 (Small ribosomal subunit protein uS19)
- rps-18 (Small ribosomal subunit protein uS13)
- rps-19 (Small ribosomal subunit protein eS19)
- rps-23 (Small ribosomal subunit protein uS12)
- rps-25 (Small ribosomal subunit protein eS25)
- rps-26 (Small ribosomal subunit protein eS26)
- rps-28 (Small ribosomal subunit protein eS28)
- rps-5 (Small ribosomal subunit protein uS7)
- rps-7 (Small ribosomal subunit protein eS7)
- rps-8 (Small ribosomal subunit protein eS8)
- rps-9 (Small ribosomal subunit protein uS4)
- sams-4 (putative S-adenosylmethionine synthase 4)
- sec-61.A (Translocon Sec61/SecY plug domain-containing protein)
- sec-61.B (Protein transport protein Sec61 subunit beta)
- sec-61.G (Protein transport protein Sec61 subunit gamma)
- sorb-1 (SH3 domain-containing protein;Sorbin and SH3 domain-containing protein 1 homolog)
- T27D12.6 (uncharacterized protein)
- tni-1 (Troponin I 1)
- W01A11.1 (Epoxide hydrolase;Microsomal epoxide hydrolase)
- Y69H2.3 (Follistatin-like domain-containing protein;TIL domain-containing protein)
- Y82E9BR.3 (ATP synthase c subunit)
- ZK632.10 (UPF0057 membrane protein ZK632.10)
